# filamentous actin

Organism: Xenopus tropicalis
Source: Gene Ontology annotations
Aspect: cellular component
Evidence codes: IBA biological aspect of ancestor

A two-stranded helical polymer of the protein actin.

Genes annotated directly: part of, IBA (6):
- ldb3 (LIM domain binding 3)
- pdlim1 (PDZ and LIM domain 1)
- pdlim3 (PDZ and LIM domain 3)
- pdlim4 (PDZ and LIM domain 4)
- pdlim5 (PDZ and LIM domain 5)
- specc1 (sperm antigen with calponin homology and coiled-coil domains 1)

Identifier: GO:0031941
Synonyms: F-actin
Parent terms: is a protein-containing complex; part of actin filament
